Organism: Homo sapiens
Source: Probes & Drugs

Targets (8):
- ALDH1A1 (aldehyde dehydrogenase 1 family member A1): biochemical pActivity 4.4
- ALOX15 (arachidonate 15-lipoxygenase): biochemical pActivity 4.5
- FFP: biochemical pActivity 4.35
- FTL (ferritin light chain): biochemical pActivity 4.55
- HPGD (15-hydroxyprostaglandin dehydrogenase): biochemical pActivity 4.65
- HSD17B10 (hydroxysteroid 17-beta dehydrogenase 10): biochemical pActivity 4.6
- MAPK1 (mitogen-activated protein kinase 1): biochemical pActivity 4.4
- POLB (DNA polymerase beta): biochemical pActivity 4.95

Compound: WAY-613965
